Organism: Rattus norvegicus
Source: Rat Genome Database disease ontology annotations
Evidence codes: ISS sequence or structural similarity

Genes annotated directly (2):
- Fgf9 (fibroblast growth factor 9): ISS from MouseDO
- Gdf5 (growth differentiation factor 5): ISS from MouseDO

Further genes annotated to more specific terms (2):
Nog, Gdf6

Disease: multiple synostoses syndrome
A dysostosis that is characterized by characterized by multiple joint fusions, usually commencing in the hands, conductive deafness, and characteristic facial features, including a broad, tubular-shaped nose and a thin upper vermilion.
Identifier: DOID:0050794
Parent terms: is a autosomal dominant disease; is a synostosis; is a syndrome
Child terms with annotated genes: multiple synostoses syndrome 1 (2); multiple synostoses syndrome 2 (1); multiple synostoses syndrome 3 (1); multiple synostoses syndrome 4 (1)
